Relations of Homo sapiens TRIM49 in curated interaction databases, through Pathway Commons

TRIM49 interacts with BLM (BioGRID) [PMID 23708797]; CKS1B (IntAct/BioGRID) [PMID 26186194, 28514442, 32296183, 33961781]; CUL1 (BioGRID) [PMID 26186194]; HSP90AA1 (BioGRID) [PMID 22939624]; HSP90AB1 (IntAct) [PMID 22939624]; HTT (IntAct) [PMID 32814053]; LGALS3 (BioGRID) [PMID 27693506]; LGALS8 (BioGRID) [PMID 27693506]; MINDY3 (IntAct/BioGRID) [PMID 28514442, 32296183, 33961781]; MYLK2 (BioGRID) [PMID 33961781]; POM121 (IntAct/BioGRID) [PMID 32296183]; POM121C (BioGRID) [PMID 32296183]; SKP2 (IntAct/BioGRID) [PMID 26186194, 28514442, 33961781].